# HHAT

Organism: Homo sapiens
Source: miEAA, miRTarBase mature

microRNAs (16):
- hsa-miR-6895-3p
- hsa-miR-10b-5p
- hsa-miR-8077
- hsa-miR-93-3p
- hsa-miR-7110-3p
- hsa-miR-6845-3p
- hsa-miR-3189-5p
- hsa-miR-193b-3p
- hsa-miR-6817-3p
- hsa-let-7c-5p
- hsa-miR-6873-3p
- hsa-miR-122-5p
- hsa-miR-4663
- hsa-miR-593-3p
- hsa-miR-7160-5p
- hsa-miR-6818-3p
